# Coughing

Organism: Homo sapiens
Source: Enrichr library DisGeNET
Set type: genes associated with a disease
Resource: https://www.disgenet.org

Genes (92):
- PRTN3 (proteinase 3)
- PTGIS (prostaglandin I2 synthase)
- COPD (Pulmonary disease, chronic obstructive, severe early-onset)
- RNF6 (ring finger protein 6)
- ABO (ABO, alpha 1-3-N-acetylgalactosaminyltransferase and alpha 1-3-galactosyltransferase)
- SLC11A1 (solute carrier family 11 member 1)
- PER2 (period circadian regulator 2)
- SFTPA1 (surfactant protein A1)
- ACE (angiotensin I converting enzyme)
- TERT (telomerase reverse transcriptase)
- TRPA1 (transient receptor potential cation channel subfamily A member 1)
- MARS1 (methionyl-tRNA synthetase 1)
- PTGER3 (prostaglandin E receptor 3)
- HLA-DRB1 (major histocompatibility complex, class II, DR beta 1)
- SLCO1B1 (solute carrier organic anion transporter family member 1B1)
- SFTPA2 (surfactant protein A2)
- TYRP1 (tyrosinase related protein 1)
- MUC5B (mucin 5B, oligomeric mucus/gel-forming)
- CPN1 (carboxypeptidase N subunit 1)
- GBA1 (glucosylceramidase beta 1)
- ODAD1 (outer dynein arm docking complex subunit 1)
- ATP4A (ATPase H+/K+ transporting subunit alpha)
- PARP9 (poly(ADP-ribose) polymerase family member 9)
- DPP9 (dipeptidyl peptidase 9)
- CTLA4 (cytotoxic T-lymphocyte associated protein 4)
- TAC1 (tachykinin precursor 1)
- SNRPN (small nuclear ribonucleoprotein polypeptide N)
- CEL (carboxyl ester lipase)
- TRPV1 (transient receptor potential cation channel subfamily V member 1)
- TSC1 (TSC complex subunit 1)
- IL1RN (interleukin 1 receptor antagonist)
- IGHM (immunoglobulin heavy constant mu)
- TRPM8 (transient receptor potential cation channel subfamily M member 8)
- IL1B (interleukin 1 beta)
- ZMYND10 (zinc finger MYND-type containing 10)
- ABCA3 (ATP binding cassette subfamily A member 3)
- TCF3 (transcription factor 3)
- PLF (Pulmonary function)
- CD79A (CD79a molecule)
- PTGIR (prostaglandin I2 receptor)
- FAM13A (family with sequence similarity 13 member A)
- ACE2 (angiotensin converting enzyme 2)
- ODAD3 (outer dynein arm docking complex subunit 3)
- KNG1 (kininogen 1)
- DRC4 (dynein regulatory complex subunit 4)
- AD14 (Alzheimer disease 14)
- TBPL1 (TATA-box binding protein like 1)
- TACR2 (tachykinin receptor 2)
- DSP (desmoplakin)
- ATP11A (ATPase phospholipid transporting 11A)
- CSF2 (colony stimulating factor 2)
- ADRB2 (adrenoceptor beta 2)
- SFTPC (surfactant protein C)
- BDKRB2 (bradykinin receptor B2)
- PIK3R1 (phosphoinositide-3-kinase regulatory subunit 1)
- STMN1 (stathmin 1)
- TSC2 (TSC complex subunit 2)
- MME (membrane metalloendopeptidase)
- PTPN22 (protein tyrosine phosphatase non-receptor type 22)
- SLC27A5 (solute carrier family 27 member 5)
- TGFB1 (transforming growth factor beta 1)
- SMN1 (survival of motor neuron 1, telomeric)
- STN1 (STN1 subunit of CST complex)
- CD79B (CD79b molecule)
- WWOX (WW domain containing oxidoreductase)
- TACR1 (tachykinin receptor 1)
- ATP12A (ATPase H+/K+ transporting non-gastric alpha2 subunit)
- HLA-DPB1 (major histocompatibility complex, class II, DP beta 1)
- CXCL8 (C-X-C motif chemokine ligand 8)
- TGFBR2 (transforming growth factor beta receptor 2)
- DLEC1 (DLEC1 cilia and flagella associated protein)
- REN (renin)
- EIF2AK4 (eukaryotic translation initiation factor 2 alpha kinase 4)
- RTEL1 (regulator of telomere elongation helicase 1)
- MMP9 (matrix metallopeptidase 9)
- DNASE1L3 (deoxyribonuclease 1L3)
- SLC4A7 (solute carrier family 4 member 7)
- MPZ (myelin protein zero)
- BTNL2 (butyrophilin like 2)
- PLP2 (proteolipid protein 2)
- SMN2 (survival of motor neuron 2, centromeric)
- LRRC8A (leucine rich repeat containing 8 VRAC subunit A)
- IL4R (interleukin 4 receptor)
- TOP2B (DNA topoisomerase II beta)
- PARN (poly(A)-specific ribonuclease)
- SNURF (SNRPN upstream open reading frame)
- IGLL1 (immunoglobulin lambda like polypeptide 1)
- XPNPEP1 (X-prolyl aminopeptidase 1)
- TERC (telomerase RNA component)
- STAT3 (signal transducer and activator of transcription 3)
- EGFR (epidermal growth factor receptor)
- BLNK (B cell linker)
